Organism: Homo sapiens
Source: miEAA, miRPathDB GO Biological process mature

microRNAs (9):
hsa-miR-125b-5p hsa-miR-148a-3p hsa-miR-185-5p hsa-miR-19a-3p hsa-miR-19b-3p hsa-miR-223-3p hsa-miR-300 hsa-miR-4531 hsa-miR-92a-1-5p

microRNA set: response to UV-C
